Organism: Homo sapiens
Source: miEAA, miRPathDB GO Biological process mature

microRNAs (1):
hsa-miR-204-5p

microRNA set: monocyte aggregation
